Gene list: Oxidative phosphorylation WP1335
Species: Danio rerio
Database: FishEnrichr library WikiPathways 2018
Set type: genes taking part in a curated pathway

Genes (50):
- mt-nd6 (NADH dehydrogenase 6, mitochondrial)
- mt-atp6 (ATP synthase 6, mitochondrial)
- ndufa5 (NADH:ubiquinone oxidoreductase subunit A5)
- mt-nd2 (NADH dehydrogenase 2, mitochondrial)
- ndufs7 (NADH:ubiquinone oxidoreductase core subunit S7)
- ndufs4 (NADH:ubiquinone oxidoreductase subunit S4)
- atp5pb (ATP synthase peripheral stalk-membrane subunit b)
- ndufs8a (NADH:ubiquinone oxidoreductase core subunit S8a)
- atp5po (ATP synthase peripheral stalk subunit OSCP)
- ndufs1 (NADH:ubiquinone oxidoreductase core subunit S1)
- ndufb4 (NADH:ubiquinone oxidoreductase subunit B4)
- ndufv2 (NADH:ubiquinone oxidoreductase core subunit V2)
- ndufs5 (NADH:ubiquinone oxidoreductase subunit S5)
- ndufa6 (NADH:ubiquinone oxidoreductase subunit A6)
- ndufb10 (NADH:ubiquinone oxidoreductase subunit B10)
- ndufb7 (NADH:ubiquinone oxidoreductase subunit B7)
- ndufa10 (NADH:ubiquinone oxidoreductase subunit A10)
- ndufc2 (NADH:ubiquinone oxidoreductase subunit C2)
- ndufs3 (NADH:ubiquinone oxidoreductase core subunit S3)
- mt-nd5 (NADH dehydrogenase 5, mitochondrial)
- dmac2l (distal membrane arm assembly component 2 like)
- ndufs6 (NADH:ubiquinone oxidoreductase subunit S6)
- atp5mf (ATP synthase membrane subunit f)
- mt-co3 (cytochrome c oxidase III, mitochondrial)
- atp6ap2 (ATPase H+ transporting accessory protein 2)
- atp6ap1b (ATPase H+ transporting accessory protein 1b)
- atp5mg (ATP synthase membrane subunit g)
- ndufa2 (NADH:ubiquinone oxidoreductase subunit A2)
- ndufb8 (NADH:ubiquinone oxidoreductase subunit B8)
- ndufa7 (NADH:ubiquinone oxidoreductase subunit A7)
- ndufb2 (NADH:ubiquinone oxidoreductase subunit B2)
- ndufs2 (NADH:ubiquinone oxidoreductase core subunit S2)
- ndufb9 (NADH:ubiquinone oxidoreductase subunit B9)
- ndufb5 (NADH:ubiquinone oxidoreductase subunit B5)
- atp5meb (ATP synthase membrane subunit eb)
- ndufa8 (NADH:ubiquinone oxidoreductase subunit A8)
- atp5f1d (ATP synthase F1 subunit delta)
- ndufa11 (NADH:ubiquinone oxidoreductase subunit A11)
- mt-nd3 (NADH dehydrogenase 3, mitochondrial)
- mt-nd1 (NADH dehydrogenase 1, mitochondrial)
- atp5pf (ATP synthase peripheral stalk subunit F6)
- ndufa4l2a (NDUFA4 mitochondrial complex associated like 2a)
- mt-nd4l (NADH dehydrogenase 4L, mitochondrial)
- ndufb6 (NADH:ubiquinone oxidoreductase subunit B)
- ndufab1b (NADH:ubiquinone oxidoreductase subunit AB1b)
- coxfa4b (cytochrome c oxidase associated subunit FA4 b)
- atp5pd (ATP synthase peripheral stalk subunit d)
- ndufv1 (NADH:ubiquinone oxidoreductase core subunit V1)
- atp5f1a (ATP synthase F1 subunit alpha)
- mt-nd4 (NADH dehydrogenase 4, mitochondrial)
